GO term: actomyosin
Species: Canis lupus familiaris
Database: Gene Ontology annotations
Description: Any complex of actin, myosin, and accessory proteins.
Identifier: GO:0042641
Synonyms: actomyosin complex; actomyosin structure
Parent terms: is a cellular anatomical structure; part of actin cytoskeleton
Child terms with annotated genes: stress fiber (53)
Aspect: cellular component
Evidence codes: IEA electronic annotation

Genes annotated directly: located in, IEA (6):
MYH14, CDC42BPB, LOC484191, CDC42BPA, HDAC4, MYH9

Further genes annotated to more specific terms (51):
- A0A8I3NNA5
- A0A8I3Q9G4
- A0A8I3QB47
- ABLIM1 (actin binding LIM protein 1)
- ABLIM3 (actin binding LIM protein family member 3)
- ACTA1 (actin alpha 1, skeletal muscle)
- AFAP1 (actin filament associated protein 1)
- ASB2 (ankyrin repeat and SOCS box containing 2)
- CORO1B (coronin 1B)
- DAAM1 (dishevelled associated activator of morphogenesis 1)
- DBN1 (drebrin 1)
- DCTN4 (dynactin subunit 4)
- DIXDC1 (DIX domain containing 1)
- DST (dystonin)
- EVL (Enah/Vasp-like)
- FAM107A (family with sequence similarity 107 member A)
- FBLIM1 (filamin binding LIM protein 1)
- FERMT2 (FERM domain containing kindlin 2)
- FHL3 (four and a half LIM domains 3)
- FHOD1 (formin homology 2 domain containing 1)
- GAS2L1 (growth arrest specific 2 like 1)
- GAS2L2 (growth arrest specific 2 like 2)
- ILK (integrin linked kinase)
- LDB3 (LIM domain binding 3)
- LIMA1 (LIM domain and actin binding 1)
- LIMCH1 (LIM and calponin homology domains 1)
- LPP (LIM domain containing preferred translocation partner in lipoma)
- LUZP1 (leucine zipper protein 1)
- MST1R (macrophage stimulating 1 receptor)
- MYL12B (myosin light chain 12B)
- MYLK (myosin light chain kinase)
- PALLD (palladin, cytoskeletal associated protein)
- PDLIM1 (PDZ and LIM domain 1)
- PDLIM2 (PDZ and LIM domain 2)
- PDLIM3 (PDZ and LIM domain 3)
- PDLIM4 (PDZ and LIM domain 4)
- PDLIM5 (PDZ and LIM domain 5)
- PGM5 (phosphoglucomutase 5)
- PPP1R12A (protein phosphatase 1 regulatory subunit 12A)
- PPP1R12B (protein phosphatase 1 regulatory subunit 12B)
- PPP1R12C (protein phosphatase 1 regulatory subunit 12C)
- SEPTIN7 (septin 7)
- SH2B2 (SH2B adaptor protein 2)
- SIPA1L3 (signal induced proliferation associated 1 like 3)
- SYNPO (synaptopodin)
- SYNPO2 (synaptopodin 2)
- TLNRD1 (talin rod domain containing 1)
- TRIP6 (thyroid hormone receptor interactor 6)
- XIRP1 (xin actin binding repeat containing 1)
- XIRP2 (xin actin binding repeat containing 2)
- ZYX (zyxin)
